fibroblast growth factor receptor apoptotic signaling pathway
Macaca mulatta, Gene Ontology annotations

An apoptotic signaling pathway that starts with a ligand binding to, or being withdrawn from, a fibroblast growth factor receptor (FGFR).

Identifier: GO:1902178
Synonyms: FGF receptor signaling pathway involved in apoptotic cell death; FGF receptor signaling pathway involved in apoptotic process; FGF receptor signaling pathway involved in apoptotic programmed cell death; FGF receptor signaling pathway involved in programmed cell death by apoptosis; FGF receptor signalling pathway involved in apoptotic cell death; FGF receptor signalling pathway involved in apoptotic process
Parent terms: is a fibroblast growth factor receptor signaling pathway; is a extrinsic apoptotic signaling pathway
Aspect: biological process
Evidence codes: IEA electronic annotation

Genes annotated directly (1):
- FGFR3 (fibroblast growth factor receptor 3): involved in, IEA
